Organism: Homo sapiens
Source: miEAA, miRTarBase mature

microRNAs (7):
hsa-miR-190a-3p, hsa-miR-3674, hsa-miR-4538, hsa-miR-570-3p, hsa-miR-4453, hsa-miR-4528, hsa-miR-5011-5p

microRNA set: GMNC
